ZNF227 (zinc finger protein 227)
Homo sapiens, ChEA3 tissue library, liver

Content: genes co-expressed with the factor in samples of this tissue

Co-expressed genes (300):
FANCM NPAT ZNF45 MIS18BP1 HAUS6 KBTBD8 SP4 MTF2 ATP11B STRN ZNF235 RP11-665C16.1 ZNF225 CCP110 ATAD2B PHF6 ZNF175 JARID2 ZGRF1 ZNF451 MRE11 SENP6 TBC1D23 VIRMA NRSN1
G2E3 KIAA0586 RP11-173A8.2 RIF1 ATM TXNDC16 DCP2 NCOA1 INTS8 INTS2 GAPVD1 SASS6 HLTF DDX20 UBR1 TEX10 TMED8 PPEF2 ZNF221 PDS5B CBX5P1 STAP1 JAK2 PPIP5K2 NUP133
ZNF234 RBL1 TFDP2 ARHGAP19 TAF4B MORC3 EPS15 NCBP1 WAPL NKAPD1 DPY19L2P1 CLCN3 RMP64 FUBP1 SMARCAD1 RAPGEF6 ARMC8 KIAA1586 TEC ACAP2 TASOR PIKFYVE GTF3C3 BAZ1A RP11-613C6.4
TGS1 CEP295 DDX10 U2SURP FBXO34 RNF144A PPWD1 TRIP12 PCF11 ZNF207 CCDC66 DCUN1D1 ANKRD27 NBAS TOGARAM1 TAF2 ATP6V0A2 BTRC MATR3 KDM5A MTREX EXOC5 NOL8 ZBTB34 SYCP2L
WDHD1 ZNF551 S100PBP AC004381.6 SF3B1 ALKBH8 FANCB ZNF624 AGTPBP1 HPGDS DDX6 BLM ZBTB11 USP24 R3HCC1L MYNN TENT2 PPP1R12A KIF20B ITGA4 ERBIN ZSCAN12 P2RY14 CPSF2 LXN
BRCA2 CCDC15 VPS50 TPP2 ZNF850 RNGTT RANBP2 MLH1 SUPT20H USP33 ATG14 METTL4 BORA PCNX4 ALS2 CEP97 CEP44 LRBA H1-3 USP15 TDP1 CCDC144CP RP11-723O4.6 RP11-330C7.3 H2BC27P
USP37 TFRC DENND4C H1-4 RAB39B CEP128 TOPORS RPS16P5 ZNF644 VPS13A CRYBA4 SMARCA5 SPN CENPC CCDC138 DCAF16 MTCO3P29 UTP15 PLCG2 RAD51B RP11-673E1.3 PLK4 GPR52 ZNF317 LIN54
RSL24D1P8 CENPE TOP2B ASIC4 SMU1 THAP12 RP11-95I19.2 H2AC18 CDC27 TRAPPC6B CEP192 SLC25A21 RAPGEF2 ZNF619 H3C4 BMP2K HBS1L KIDINS220 ADCY7 DPY19L2 H1-2 PAPOLG ZNF146 TMPPE SUPT16H
AC002543.2 ZNF197 RHOQP1 NUDT21 SMCHD1 SMC2 KLF4P1 RBAK GAB1 RP11-293A21.2 ZNF484 WRN ST8SIA6 IFNK CLASP2 LBR HMGN1P8 SENP1 NEDD1 KLHL28 RASA1 INTS6L DPRXP1 RP11-271C24.3 OPA1
RHAG TAFA2 POT1 NTRK1 OGA RP11-454L9.2 HACE1 CNTF ZNF461 RB1 KIT IPO11 POLQ PMS1 ANAPC1 ZMYM1 CPAP RP11-381E24.1 DNAJC6 ABCC4 SIGLEC6 H1-5 XPO4 NUP107 DNM1L
PTPN7 RBM12B EIF2A SOCS4 MCM8 EPB41 LARS1 RALGAPA1P1 RPSAP13 AMMECR1 TMEM14EP USP34 STAG1 SPATA9 HBBP1 STRBP RBM15 MAPK14 CAB39 RNF6 ANK1 H2AC21 RAD54B ZNF678 SPAST
SLC25A37 HECTD1 KNL1 IARS1 USP48 MAK16 MPHOSPH9 FBXO5 NUDT4B NUDT4P2 DHX15 TOPBP1 LDB1 DDX18P5 CELA2B UBR5 POLE2 SUZ12 KIF18A DCLRE1B GCSAML RFESD SCAF8 RP11-225N10.3 EED
